negative regulation of calcineurin-NFAT signaling cascade (GO:0070885)
Mus musculus, miEAA, GO Annotations mature

microRNAs (1):
- mmu-miR-124-3p
